Organism: Mus musculus
Source: Mouse Genome Informatics, Mammalian Phenotype annotations of single-gene genotypes

Genes whose perturbation gives this phenotype (5):
- Gmds (GDP-mannose 4, 6-dehydratase): Gmds<tm1a(KOMP)Wtsi>/Gmds<tm1a(KOMP)Wtsi>
- Arpc1b (actin related protein 2/3 complex, subunit 1B): Arpc1b<tm1a(EUCOMM)Wtsi>/Arpc1b<tm1a(EUCOMM)Wtsi>
- Gm36723 (predicted gene, 36723): Gm36723<em1Flv>/Gm36723<em1Flv> PMID:28930659
- Il18bp (interleukin 18 binding protein): Il18bp<tm1(KOMP)Vlcg>/Il18bp<tm1(KOMP)Vlcg> PMID:28900426
- Kctd9 (potassium channel tetramerisation domain containing 9): Kctd9<em1Beij>/Kctd9<em1Beij> PMID:31024568

Further genes annotated to more specific terms (2):
- Asb2 (ankyrin repeat and SOCS box-containing 2)
- Pgap4 (post-GPI attachment to proteins GalNAc transferase 4)

Phenotype: increased immature NK cell number
increase in the number of NK cells lacking expression of the maturation marker CD11b
Identifier: MP:0013667
Synonyms: increased immature natural killer cell number
Parent terms: is a increased NK cell number; is a abnormal immature NK cell number
Child terms with annotated genes: increased Ly6C-positive immature NK cell number (2)
